# protein carboxyl O-methyltransferase activity

Organism: Drosophila melanogaster
Source: Gene Ontology annotations
Aspect: molecular function
Evidence codes: IEA electronic annotation

Catalysis of the transfer of a methyl group to a carboxyl group on a protein.

Genes annotated directly: enables, IEA (4):
- CG11474 (uncharacterized protein)
- CG11475 (uncharacterized protein)
- CG2921 (uncharacterized protein)
- CG4161 (uncharacterized protein)

Further genes annotated to more specific terms (3):
- Icmt (Isoprenylcysteine carboxyl methyltransferase)
- Pcmt (Protein-L-isoaspartate (D-aspartate) O-methyltransferase)
- CG3793 (uncharacterized protein)

Identifier: GO:0051998
Synonyms: protein carboxyl methyltransferase activity
Parent terms: is a protein methyltransferase activity; is a carboxyl-O-methyltransferase activity
Child terms with annotated genes: protein C-terminal carboxyl O-methyltransferase activity (2); protein-L-isoaspartate (D-aspartate) O-methyltransferase activity (1); protein-glutamate O-methyltransferase activity (3)
